DMRT1 (Homo sapiens): relations recorded in curated interaction databases

DMRT1 interacts with ATE1 (BioGRID) [PMID 33961781]; MECR (BioGRID) [PMID 33961781]; PIEZO1 (BioGRID) [PMID 33961781]; TRIM29 (IntAct/BioGRID) [PMID 20211142]; TRIM68 (BioGRID) [PMID 33961781].